Organism: Homo sapiens
Source: Orphanet rare diseases and associated genes

Associated genes (2):
- GRHL3 (grainyhead like transcription factor 3): disease-causing germline mutation(s), PMID:24360809
- IRF6 (interferon regulatory factor 6): disease-causing germline mutation(s)

Disease: Van der Woude syndrome
Van der Woude syndrome (VWS) is a rare congenital genetic dysmorphic syndrome characterized by paramedian lower-lip fistulae, cleft lip with or without cleft palate, or isolated cleft palate.
Identifier: ORPHA:888
Parent terms: is a Syndrome or malformation associated with head and neck malformations; is a Multiple congenital anomalies/dysmorphic syndrome without intellectual disability; is a Genetic multiple congenital anomalies/dysmorphic syndrome without intellectual disability; is a Genetic syndrome or malformation associated with head and neck malformations
